# acenocoumarol

Organism: Homo sapiens
Source: Harmonizome dataset GeneRIF Biological Term Annotations
Set type: biological term
Association: gene-biological term associations from literature-supported statements describing functions of genes
Measurement: association by literature curation

Genes (8):
APOE, CYP2C19, CYP2C9, CYP3A4, CYP4F2, GATA4, GGCX, VKORC1
